Organism: Homo sapiens
Source: Gene Ontology annotations
Aspect: biological process
Evidence codes: IBA biological aspect of ancestor; IDA direct assay; IEA electronic annotation; ISS sequence or structural similarity

Genes annotated directly (7):
- CRIP1 (cysteine rich protein 1): involved in, IDA PMID:7999070
- PAM (peptidylglycine alpha-amidating monooxygenase): involved in, IDA PMID:12699694
- HVCN1 (hydrogen voltage gated channel 1): involved in, IDA PMID:16554753; IEA; ISS PMID:16556803
- SLC30A5 (solute carrier family 30 member 5): involved in, IDA PMID:11937503
- HAAO (3-hydroxyanthranilate 3,4-dioxygenase): involved in, IDA PMID:12007609
- ZACN: involved in, IDA PMID:12381728
- D2HGDH (D-2-hydroxyglutarate dehydrogenase): involved in, ISS PMID:15070399

Genes annotated directly: involved in, IBA (4):
SLC30A2, SLC30A3, SLC30A4, SLC30A8

Genes annotated directly: involved in, IEA (14):
- PLN (phospholamban)
- SOD2 (superoxide dismutase 2)
- VCAM1 (vascular cell adhesion molecule 1)
- ALAD (aminolevulinate dehydratase)
- ABCC8 (ATP binding cassette subfamily C member 8)
- DDX19A (DEAD-box helicase 19A)
- OTC (ornithine transcarbamylase)
- S100A8 (S100 calcium binding protein A8)
- AANAT (aralkylamine N-acetyltransferase)
- P2RX5 (purinergic receptor P2X 5)
- LTA4H (leukotriene A4 hydrolase)
- CPS1 (carbamoyl-phosphate synthase 1)
- ASS1 (argininosuccinate synthase 1)
- BGLAP (bone gamma-carboxyglutamate protein)

Further genes annotated to more specific terms (25):
ATP13A2, GLRA1, GLRA2, KCNK3, MT1A, MT1B, MT1DP, MT1E, MT1F, MT1G, MT1H, MT1HL1, MT1L, MT1M, MT1X, MT2A, MT3, MT4, MTF1, P2RX4, PARP1, SLC30A1, SLC30A10, TSPO, ZNF658

GO term: response to zinc ion
Any process that results in a change in state or activity of a cell or an organism (in terms of movement, secretion, enzyme production, gene expression, etc.) as a result of a zinc ion stimulus.
Identifier: GO:0010043
Synonyms: response to zinc
Parent terms: is a response to metal ion
Child terms with annotated genes: cellular response to zinc ion (24); stress response to zinc ion (2)
